VB5(WBbt:0004637)
Caenorhabditis elegans, WormEnrichr library Anatomic Associations WormBase 2018

Set type: genes associated with an anatomical structure

Genes (12):
- unc-17 (Vesicular acetylcholine transporter unc-17)
- cfi-1 (AT-rich interactive domain-containing protein cfi-1)
- ceh-12 (Homeobox domain-containing protein;Homeobox protein ceh-12)
- cho-1 (High-affinity choline transporter 1)
- del-1 (Amiloride-sensitive sodium channel subunit alpha;Degenerin del-1)
- pag-3 (Zinc finger protein GFI1 homolog pag-3)
- lin-11 (Protein lin-11)
- bnc-1 (Basonuclin zinc finger protein homolog)
- ace-2 (Carboxylic ester hydrolase)
- dbl-1 (Protein dbl-1)
- unc-6 (Netrin unc-6)
- exc-7 (RRM domain-containing protein)
